Organism: Mus musculus
Source: Alliance of Genome Resources curated wild-type expression
Aspect: anatomical structure
Further genes annotated only to more specific terms: 788

Genes expressed here (40):
- Cxcr4 (C-X-C motif chemokine receptor 4): (TS20, RNA in situ) PMID:10479460
- P2rx3 (purinergic receptor P2X, ligand-gated ion channel, 3): (TS17, immunohistochemistry) PMID:12351197
- Prkag1 (protein kinase, AMP-activated, gamma 1 non-catalytic subunit): (TS17, immunohistochemistry) PMID:22683324
- Zeb2 (zinc finger E-box binding homeobox 2): (TS21, RNA in situ) PMID:15006694
- Sox8 (SRY (sex determining region Y)-box 8): (TS17, knock-in reporter) PMID:19638316
- Alk (anaplastic lymphoma kinase): (TS20, RNA in situ) PMID:16458083; (TS21, immunohistochemistry) PMID:16458083
- Ascl1 (achaete-scute family bHLH transcription factor 1): (TS17, immunohistochemistry) PMID:18262512; (TS17, RNA in situ) PMID:8221886; 1 more
- Th (tyrosine hydroxylase): (TS26, immunohistochemistry) PMID:21389089; (TS26, immunohistochemistry) PMID:18570257; 7 more
- Phox2a (paired-like homeobox 2a): (TS17, immunohistochemistry) PMID:16677628; (TS17, immunohistochemistry) PMID:8922421; 2 more
- Chat (choline O-acetyltransferase): (TS17, RNA in situ) PMID:17017126
- Stmn2 (stathmin-like 2): (TS17, RNA in situ) PMID:8221886; (TS17, RNA in situ) PMID:16677628
- Slc25a39 (solute carrier family 25, member 39): (TS23, RNA in situ) PMID:21267068
- Zdhhc2 (zinc finger, DHHC domain containing 2): (TS23, RNA in situ) PMID:21267068
- Slc18a3 (solute carrier family 18 (vesicular monoamine), member 3): (TS19, RNA in situ) PMID:17017126; (TS17, RNA in situ) PMID:17017126
- Rgs4 (regulator of G-protein signaling 4): (TS17, RNA in situ) PMID:14627646
- Dbh (dopamine beta hydroxylase): (TS17, RNA in situ) PMID:16677628; (TS17, RNA in situ) PMID:17017126
- Tlx2 (T cell leukemia, homeobox 2): (TS20, RNA in situ) PMID:9176491
- Hand1 (heart and neural crest derivatives expressed 1): (TS17, RNA in situ) PMID:7649392; (TS17, RNA in situ) PMID:7791788
- Rbfox3 (RNA binding protein, fox-1 homolog (C. elegans) 3): (TS17, immunohistochemistry) PMID:11684651
- Foxd3 (forkhead box D3): (TS17, RNA in situ) PMID:9767163
- Hand2 (heart and neural crest derivatives expressed 2): (TS17, RNA in situ) PMID:16677628
- Prnp (prion protein): (TS24, RNA in situ) PMID:1353438
- Ngfr (nerve growth factor receptor (TNFR superfamily, member 16)): (TS17, immunohistochemistry) PMID:18262512
- Atp1b1 (ATPase, Na+/K+ transporting, beta 1 polypeptide): (TS23, RNA in situ) PMID:21267068
- Kmt2a (lysine (K)-specific methyltransferase 2A): (TS19, immunohistochemistry) PMID:27396339
- Bcor (BCL6 interacting corepressor): (TS19, RNA in situ) PMID:17344103
- Lrrc4b (leucine rich repeat containing 4B): (TS17, RNA in situ) PMID:18848646
- Ate1 (arginyltransferase 1): (TS17, knock-in reporter) PMID:12098698
- Ncam1 (neural cell adhesion molecule 1): (TS17, RNA in situ) PMID:7910552
- Gask1b (golgi associated kinase 1B): (TS19, RNA in situ) PMID:18956345; (TS17, RNA in situ) PMID:18956345
- Lgi4 (leucine-rich repeat LGI family, member 4): (TS17, knock-in reporter) PMID:21068328
- Phox2b (paired-like homeobox 2b): (TS17, immunohistochemistry) PMID:16677628; (TS19, RNA in situ) PMID:17017126; 2 more
- Sox10 (SRY (sex determining region Y)-box 10): (TS17, immunohistochemistry) PMID:21068328; (TS17, knock-in reporter) PMID:11156606; 2 more
- Gata3 (GATA binding protein 3): (TS17, RNA in situ) PMID:16677628
- Cxcr2 (C-X-C motif chemokine receptor 2): (TS19, immunohistochemistry) PMID:11444905
- Tubb3 (tubulin, beta 3 class III): (TS17, immunohistochemistry) PMID:21068328; (TS17, immunohistochemistry) PMID:16508307; 1 more
- Map3k12 (mitogen-activated protein kinase kinase kinase 12): (TS22, immunohistochemistry) PMID:15749080
- Ednrb (endothelin receptor type B): (TS17, knock-in reporter) PMID:12812796
- Ret (ret proto-oncogene): (TS17, RNA in situ) PMID:8221886; (TS17, RNA in situ) PMID:16677628
- Scg3 (secretogranin III): (TS23, RNA in situ) PMID:21267068

Structure: sympathetic nervous system
Identifier: EMAPA:16985
Parent terms: part of autonomic nervous system
Child terms with annotated genes: sympathetic ganglion (812); sympathetic nerve trunk (21); sympathetic nerve (2)
